CYTOPLASMIC SIDE OF MEMBRANE
Homo sapiens, Enrichr library COMPARTMENTS Curated 2025

Set type: proteins located in a subcellular compartment
Resource: https://compartments.jensenlab.org/Search

Genes (190):
ALG2, TYK2, PKP4, FERMT2, GNB4, MTSS1, CDK16, MYZAP, RASA3, EEF1A2, SAMD10, AJAP1, TGM3, KCNAB1, FES, GNAL, CHMP4C, AP2M1, FZR1, TRAF6, TRAF5, SNX5, FKBP1A, NRAS, GNB3,
BORCS7, MAP2K2, GNAI2, PTPN20, SAMD12, SPPL3, SPPL2A, MIEN1, GNGT1, GNG13, GNB2, BIRC2, RAB5A, BLOC1S1, DNAJA1, JAK1, GRK2, AP2B1, CDIP1, GNAT2, AP2A1, GNAS, EEF1A1, RNF31, TIRAP,
JAK3, CACNB4, LDLRAP1, GNAT1, JAK2, LRRK2, NPHS2, RACGAP1, BORCS8, RPL27, CARMIL2, GNG10, EFCAB7, RGS8, RASAL3, SNX18, BORCS5, GNG14, CHUK, PGM5, KCNAB2, SYT6, SYAP1, ITPR3, DIABLO,
ALOX15, GNA12, RGS1, OSBPL2, TRAF3IP2, RGS2, AP2A2, KCNIP1, NHLRC1, FADD, PRMT8, CHMP4B, DNAJA3, SPTB, PALM, SOCS3, TRADD, LILRB4, PRKD2, SNAPIN, SHROOM4, MCF2L, GNG2, GNG11, STAC3,
PTPRC, SPPL2C, GNAI1, SPPL2B, NCF1, GM2A, DLG1, S100A6, DSG1, SPTA1, UBL4A, RPS26, PTEN, GNAZ, RAB21, IKBKB, PTPN22, PTPN7, HM13, GMNN, HCK, CYTH1, GNA14, PLEKHA4, OTULINL,
ALG14, GNAQ, ALG5, STAC2, BORCS6, GNG8, PTPN4, GNAI3, MYD88, EPN3, CHMP7, AKAP5, STAC, GNAO1, LITAF, RASGRP4, RPS28, ALG1, NLRP10, GNA15, JUP, GNB5, GNG5, BECN1, GNG12,
THADA, GNGT2, GNAT3, GNG4, AP4B1, TANK, FARP1, ANK1, RPS29, FRMD6, ESYT3, KXD1, GNA13, IQGAP1, GNB1, HID1, MICALL1, AP2S1, CFP, BLOC1S2, PTP4A1, GNA11, GNG3, GNG7, LITAFD,
FRMD1, NDUFAB1, HTRA2, ALG13, LYN, DNAJB2, TRAF3, ESYT2, RHOA, PTPN1, TH, PTPN3, FER, MYH9, MTSS2
